Compound: CDKI-83
Species: Homo sapiens
Database: Probes & Drugs

Targets (5):
- CCNA1 (cyclin A1): biochemical pActivity 6.91
- CCNA2 (cyclin A2): biochemical pActivity 6.91
- CCNT1 (cyclin T1): biochemical pActivity 7.66
- CDK2 (cyclin dependent kinase 2): biochemical pActivity 6.91
- CDK9 (cyclin dependent kinase 9): biochemical pActivity 7.66
